# LAMA5

Organism: Homo sapiens
Source: Enrichr library BioPlex 2017
Set type: proteins that physically interact with the named protein or belong to its complex
Resource: http://bioplex.hms.harvard.edu/

Genes (11):
BCAM, CRP, DEFA1, DKK3, INSL5, ODAPH, OS9, PTPRK, SCGB2A2, SUSD4, TMEM25
